Compound: Tapentadol hydrochloride
Species: Homo sapiens
Database: DSigDB
Evidence: approved drug, PubChem bioassay activity

Targets (2):
- OPRM1 (opioid receptor mu 1)
- SLC6A2 (solute carrier family 6 member 2)
